# zymogen granule exocytosis

Organism: Danio rerio
Source: Gene Ontology annotations
Aspect: biological process
Evidence codes: ISS sequence or structural similarity

The release of intracellular molecules contained within the zymogen granule by fusion of the granule with the plasma membrane of the oocyte, requiring calcium ions.

Genes annotated directly (1):
- rasef2 (RAS and EF-hand domain containing 2): involved in, ISS

Identifier: GO:0070625
Parent terms: is a calcium-ion regulated exocytosis
